Organism: Homo sapiens
Source: miEAA, NPInter mature

microRNAs (20):
hsa-miR-1266-5p, hsa-miR-1284, hsa-miR-147a, hsa-miR-148a-3p, hsa-miR-200c-3p, hsa-miR-202-3p, hsa-miR-205-3p, hsa-miR-2114-3p, hsa-miR-3191-3p, hsa-miR-3199, hsa-miR-33b-3p, hsa-miR-384, hsa-miR-4276, hsa-miR-4279, hsa-miR-449c-3p, hsa-miR-515-3p, hsa-miR-519e-3p, hsa-miR-655-3p, hsa-miR-657, hsa-miR-658

microRNA set: FEZ1
